# Abnormal CD4-positive, Alpha-Beta T Cell Physiology MP:0005463

Organism: Mus musculus
Source: Enrichr library MGI Mammalian Phenotype Level 4 2024
Set type: genes associated with a phenotype
Resource: http://www.informatics.jax.org/

Genes (68):
- Aire (autoimmune regulator)
- Ciita (class II transactivator)
- Sh2d1a (SH2 domain containing 1A)
- Slamf1 (signaling lymphocytic activation molecule family member 1)
- Mbd2 (methyl-CpG binding domain protein 2)
- Mir155 (microRNA 155)
- Cd84 (CD84 antigen)
- Il7r (interleukin 7 receptor)
- Stk4 (serine/threonine kinase 4)
- Map2k3 (mitogen-activated protein kinase kinase 3)
- Prkd2 (protein kinase D2)
- Il21 (interleukin 21)
- Gadd45b (growth arrest and DNA-damage-inducible 45 beta)
- Nup210 (nucleoporin 210)
- Ppp3cb (protein phosphatase 3, catalytic subunit, beta isoform)
- Inpp5d (inositol polyphosphate-5-phosphatase D)
- Ackr4 (atypical chemokine receptor 4)
- Snrnp40 (small nuclear ribonucleoprotein 40 (U5))
- Ppia (peptidylprolyl isomerase A)
- Rhog (ras homolog family member G)
- Tnfaip8l2 (tumor necrosis factor, alpha-induced protein 8-like 2)
- Il6ra (interleukin 6 receptor, alpha)
- Cacnb4 (calcium channel, voltage-dependent, beta 4 subunit)
- Vav1 (vav guanine nucleotide exchange factor 1)
- Cacnb3 (calcium channel, voltage-dependent, beta 3 subunit)
- Rel (Rel proto-oncogene, NFKB subunit)
- Havcr1 (hepatitis A virus cellular receptor 1)
- Tbx21 (T-box 21)
- HLA-E
- Ccr6 (C-C motif chemokine receptor 6)
- Cd22 (CD22 antigen)
- Rras2 (RAS oncogene related 2)
- Nme1-nme2 (Nme1-Nme2 readthrough)
- Cd83 (CD83 antigen)
- Mmp3 (matrix metallopeptidase 3)
- Ier3 (immediate early response 3)
- Il2 (interleukin 2)
- Cd247 (CD247 antigen)
- Cd4 (CD4 antigen)
- Trim5 (tripartite motif-containing 5)
- Tnf (tumor necrosis factor)
- Bhlhe40 (basic helix-loop-helix family, member e40)
- Hsh2d (hematopoietic SH2 domain containing)
- Plxna1 (plexin A1)
- Il12b (interleukin 12b)
- Ptpn13 (protein tyrosine phosphatase, non-receptor type 13)
- Fyn (Fyn proto-oncogene, Src family tyrosine kinase)
- Sphk2 (sphingosine kinase 2)
- Zbtb7b (zinc finger and BTB domain containing 7B)
- Il23a (interleukin 23, alpha subunit p19)
- Retnlb (resistin like beta)
- Rnf128 (ring finger protein 128)
- Fcer1g (Fc receptor, IgE, high affinity I, gamma polypeptide)
- Foxp3 (forkhead box P3)
- Itgal (integrin alpha L)
- Cd27 (CD27 antigen)
- Cd44 (CD44 antigen)
- Sema4a (sema domain, immunoglobulin domain (Ig), transmembrane domain (TM) and short cytoplasmic domain, (semaphorin) 4A)
- HLA-DMA
- Cd59a (CD59a antigen)
- Nfatc2 (nuclear factor of activated T cells, cytoplasmic, calcineurin dependent 2)
- Nfkb1 (nuclear factor of kappa light polypeptide gene enhancer in B cells 1, p105)
- Ifnar2 (interferon (alpha and beta) receptor 2)
- HLA-DQB1
- Prkcq (protein kinase C, theta)
- Ighm (immunoglobulin heavy constant mu)
- Myd88 (myeloid differentiation primary response gene 88)
- Il12a (interleukin 12a)
